# Pancreas-myeloid Cell

Organism: Homo sapiens
Source: Enrichr library Tabula Sapiens
Set type: marker genes of a cell type
Resource: https://tabula-sapiens-portal.ds.czbiohub.org/

Genes (100):
- RPS27A (ribosomal protein S27a)
- S100A11 (S100 calcium binding protein A11)
- SH3BGRL3 (SH3 domain binding glutamate rich protein like 3)
- RPL15 (ribosomal protein L15)
- S100A4 (S100 calcium binding protein A4)
- RPS8 (ribosomal protein S8)
- RPS21 (ribosomal protein S21)
- RPS3A (ribosomal protein S3A)
- RPS27 (ribosomal protein S27)
- S100A6 (S100 calcium binding protein A6)
- GAPDH (glyceraldehyde-3-phosphate dehydrogenase)
- CYBA (cytochrome b-245 alpha chain)
- RPLP2 (ribosomal protein lateral stalk subunit P2)
- ATP5F1E (ATP synthase F1 subunit epsilon)
- FTH1 (ferritin heavy chain 1)
- MT-ND2 (mitochondrially encoded NADH dehydrogenase 2)
- MT-CO3 (mitochondrially encoded cytochrome c oxidase III)
- RPL41 (ribosomal protein L41)
- RPL34 (ribosomal protein L34)
- NPC2 (NPC intracellular cholesterol transporter 2)
- UBA52 (ubiquitin A-52 residue ribosomal protein fusion product 1)
- RPL7A (ribosomal protein L7a)
- FAU (FAU ubiquitin like and ribosomal protein S30 fusion)
- PFN1 (profilin 1)
- RPL26 (ribosomal protein L26)
- RPS29 (ribosomal protein S29)
- CD74 (CD74 molecule)
- B2M (beta-2-microglobulin)
- CST3 (cystatin C)
- RPS28 (ribosomal protein S28)
- LYZ (lysozyme)
- OAZ1 (ornithine decarboxylase antizyme 1)
- RPL36 (ribosomal protein L36)
- RPL28 (ribosomal protein L28)
- MT-ND1 (mitochondrially encoded NADH dehydrogenase 1)
- MT-ND4 (mitochondrially encoded NADH dehydrogenase 4)
- RPL35A (ribosomal protein L35a)
- SRGN (serglycin)
- TMSB4X (thymosin beta 4 X-linked)
- RPS3 (ribosomal protein S3)
- VIM (vimentin)
- RPS6 (ribosomal protein S6)
- RPS23 (ribosomal protein S23)
- TMSB10 (thymosin beta 10)
- RPL19 (ribosomal protein L19)
- RPL8 (ribosomal protein L8)
- RPL30 (ribosomal protein L30)
- CTSB (cathepsin B)
- RPS19 (ribosomal protein S19)
- HLA-B (major histocompatibility complex, class I, B)
- GPX1 (glutathione peroxidase 1)
- RPS13 (ribosomal protein S13)
- RPS15 (ribosomal protein S15)
- RPS9 (ribosomal protein S9)
- RPLP1 (ribosomal protein lateral stalk subunit P1)
- CD163 (CD163 molecule)
- RPL21 (ribosomal protein L21)
- ACTG1 (actin gamma 1)
- MT-CO1 (mitochondrially encoded cytochrome c oxidase I)
- EEF1A1 (eukaryotic translation elongation factor 1 alpha 1)
- RPS24 (ribosomal protein S24)
- RPL39 (ribosomal protein L39)
- RPS7 (ribosomal protein S7)
- RPL23A (ribosomal protein L23a)
- RPL9 (ribosomal protein L9)
- MT-CYB (mitochondrially encoded cytochrome b)
- MYL6 (myosin light chain 6)
- PTMA (prothymosin alpha)
- LGALS1 (galectin 1)
- RPL12 (ribosomal protein L12)
- RPL35 (ribosomal protein L35)
- RPL27A (ribosomal protein L27a)
- FTL (ferritin light chain)
- RPL6 (ribosomal protein L6)
- TPT1 (tumor protein, translationally-controlled 1)
- MT-ATP6 (mitochondrially encoded ATP synthase 6)
- RPL11 (ribosomal protein L11)
- RPS2 (ribosomal protein S2)
- S100A9 (S100 calcium binding protein A9)
- RPL29 (ribosomal protein L29)
- RPS15A (ribosomal protein S15a)
- CTSS (cathepsin S)
- RPL18 (ribosomal protein L18)
- TYROBP (transmembrane immune signaling adaptor TYROBP)
- RPS18 (ribosomal protein S18)
- RPL37 (ribosomal protein L37)
- RPL32 (ribosomal protein L32)
- S100A8 (S100 calcium binding protein A8)
- RPS11 (ribosomal protein S11)
- RPS14 (ribosomal protein S14)
- MT-ND3 (mitochondrially encoded NADH dehydrogenase 3)
- RPL38 (ribosomal protein L38)
- RPL13A (ribosomal protein L13a)
- SERF2 (small EDRK-rich factor 2)
- MT-CO2 (mitochondrially encoded cytochrome c oxidase II)
- MT-ND5 (mitochondrially encoded NADH dehydrogenase 5)
- RPS16 (ribosomal protein S16)
- RPL18A (ribosomal protein L18a)
- HLA-DRA (major histocompatibility complex, class II, DR alpha)
- RPL37A (ribosomal protein L37a)
